# MDM2 (MDM2 proto-oncogene)

Organism: Homo sapiens
Source: TransmiR v3, ChIP-seq

Level 1: binding at a predicted promoter (6):
- hsa-mir-4485
- hsa-mir-10401
- hsa-mir-6724-3
- hsa-mir-12136
- hsa-mir-6724-1
- hsa-mir-3648-1
